# retrograde cargo receptor complex, Golgi to ER

Organism: Canis lupus familiaris
Source: Gene Ontology annotations
Aspect: cellular component
Evidence codes: IEA electronic annotation

Cargo receptor complex that recognizes, binds and returns endoplasmic reticulum (ER) resident proteins that have trafficked to Golgi compartments. Targets proteins lacking the HDEL motif recognised by COPI-coated vesicles.

Genes annotated directly (1):
- ERGIC2 (ERGIC and golgi 2): part of, IEA

Identifier: GO:0061852
Synonyms: retrograde cargo receptor complex, Golgi to endoplasmic reticulum; retrograde receptor complex, Golgi to endoplasmic reticulum; retrograde receptor complex, Golgi to ER
Parent terms: is a cargo receptor complex
